domainswapped
Homo sapiens, Harmonizome dataset GeneRIF Biological Term Annotations

Set type: biological term
Association: gene-biological term associations from literature-supported statements describing functions of genes
Measurement: association by literature curation

Genes (8):
PRKG1, DNPEP, RNASE1, TJP1, GJA1, CSTA, KCNK4, OXSR1
